Septin complex 1
Homo sapiens, Harmonizome dataset CM4AI U2OS Cell Map Protein Localization Assemblies

Set type: biological term
Association: protein-biological term associations from integrated AP-MS interactions and IF imaging
Measurement: association by data aggregation

Genes (7):
- CDC42EP4 (CDC42 effector protein 4)
- FLOT2 (flotillin 2)
- RGS3 (regulator of G protein signaling 3)
- SEPTIN3 (septin 3)
- SEPTIN4 (septin 4)
- SEPTIN6 (septin 6)
- SEPTIN8 (septin 8)
